# hepatobiliary disease

Organism: Homo sapiens
Source: Harmonizome dataset DISEASES Experimental Gene-Disease Association Evidence Scores
Set type: disease
Association: gene-disease associations by integrating evidence from experimental studies
Measurement: genetic association by data aggregation from genome-wide association and other genetic association studies

A gastrointestinal system disease that is located_in the liver and/or biliary tract. (Human Disease Ontology, DOID_3118)

Genes (66):
- NAB1 (NGFI-A binding protein 1)
- MST1 (macrophage stimulating 1)
- DENND1B (DENN domain containing 1B)
- TNFSF15 (TNF superfamily member 15)
- SPIB (Spi-B transcription factor)
- EXOC3L4 (exocyst complex component 3 like 4)
- CLEC16A (C-type lectin domain containing 16A)
- CXCR5 (C-X-C motif chemokine receptor 5)
- MANBA (mannosidase beta)
- IL12RB2 (interleukin 12 receptor subunit beta 2)
- CAPSL (calcyphosine like)
- RAD51B (RAD51 paralog B)
- PNPLA3 (patatin like domain 3, 1-acylglycerol-3-phosphate O-acyltransferase)
- RPS6KA4 (ribosomal protein S6 kinase A4)
- HLA-G (major histocompatibility complex, class I, G)
- TNPO3 (transportin 3)
- RPL3 (ribosomal protein L3)
- MERTK (MER proto-oncogene, tyrosine kinase)
- IKZF3 (IKAROS family zinc finger 3)
- TNFRSF1A (TNF receptor superfamily member 1A)
- TIMMDC1 (translocase of inner mitochondrial membrane domain containing 1)
- HLA-DPB1 (major histocompatibility complex, class II, DP beta 1)
- RNF7 (ring finger protein 7)
- POU2AF1 (POU class 2 homeobox associating factor 1)
- PLCL2 (phospholipase C like 2)
- HERPUD2 (HERPUD family member 2)
- BCL2L11 (BCL2 like 11)
- ELMO1 (engulfment and cell motility 1)
- IL7R (interleukin 7 receptor)
- GLT8D2 (glycosyltransferase 8 domain containing 2)
- EIF4E (eukaryotic translation initiation factor 4E)
- COL13A1 (collagen type XIII alpha 1 chain)
- HLA-DRB1 (major histocompatibility complex, class II, DR beta 1)
- TULP1 (TUB like protein 1)
- DDX60L (DExD/H-box 60 like)
- SAMM50 (SAMM50 sorting and assembly machinery component)
- FDFT1 (farnesyl-diphosphate farnesyltransferase 1)
- FBXL20 (F-box and leucine rich repeat protein 20)
- CRACR2A (calcium release activated channel regulator 2A)
- EHBP1L1 (EH domain binding protein 1 like 1)
- STAT4 (signal transducer and activator of transcription 4)
- KRT8P12 (keratin 8 pseudogene 12)
- PZP (PZP alpha-2-macroglobulin like)
- FARP1 (FERM, ARH/RhoGEF and pleckstrin domain protein 1)
- RWDD3 (RWD domain containing 3)
- UBL3 (ubiquitin like 3)
- DIRAS2 (DIRAS family GTPase 2)
- HNRNPA3 (heterogeneous nuclear ribonucleoprotein A3)
- HS3ST1 (heparan sulfate-glucosamine 3-sulfotransferase 1)
- HUS1 (HUS1 checkpoint clamp component)
- SLC9A9 (solute carrier family 9 member A9)
- EEA1 (early endosome antigen 1)
- SVIL (supervillin)
- ST8SIA1 (ST8 alpha-N-acetyl-neuraminide alpha-2,8-sialyltransferase 1)
- ALDH8A1 (aldehyde dehydrogenase 8 family member A1)
- CELF5 (CUGBP Elav-like family member 5)
- YIPF1 (Yip1 domain family member 1)
- SEL1L3 (SEL1L family member 3)
- TEX36 (testis expressed 36)
- CACNA2D1 (calcium voltage-gated channel auxiliary subunit alpha2delta 1)
- MACROD2 (mono-ADP ribosylhydrolase 2)
- CCDC68 (coiled-coil domain containing 68)
- CDH2 (cadherin 2)
- CALCOCO1 (calcium binding and coiled-coil domain 1)
- SLC46A3 (solute carrier family 46 member 3)
- NOTCH1 (notch receptor 1)
